Organism: Homo sapiens
Source: Enrichr library Rummagene transcription factors
Set type: gene sets mined from supplementary tables of open-access papers
Resource: https://rummagene.com/

Genes (1852):
AADACL4, ABCB11, ABCF3, ABCG2, ABHD17C, ABHD2, ABHD4, ABI3BP, ABLIM3, ABR, ABRACL, ABTB2, ABTB3, ACAN, ACBD3, ACER3, ACKR2, ACKR3, ACOT11, ACOT7, ACOX2, ACOX3, ACOXL, ACSBG1, ACSBG2,
ACSL1, ACSL4, ACSL5, ACSL6, ACSS1, ACTL7A, ACTR3, ACVR2A, ADA, ADAM10, ADAM19, ADAM7, ADAMTS14, ADAMTS17, ADAMTS18, ADARB1, ADCK1, ADCY8, ADCY9, ADCYAP1R1, ADD1, ADD3, ADGRA1, ADGRD1, ADGRF1,
ADGRG2, ADGRL1, ADGRV1, ADM, ADO, ADORA2B, ADPGK, ADRA1B, ADRA2A, ADRA2B, ADRB2, ADTRP, AGK, AGRP, AGTPBP1, AIMP2, AJAP1, AKAP13, ALDH1A3, ALDH1B1, ALDH2, ALDH3B1, ALDH4A1, ALDH8A1, ALKBH5,
ALOX5AP, ALPG, ALPI, ALPK3, ALPP, ALX4, AMER3, AMIGO1, AMOTL1, AMZ1, ANGEL1, ANGEL2, ANGPT1, ANGPTL2, ANKDD1A, ANKEF1, ANKRD13B, ANKRD40, ANKRD46, ANKRD9, ANKS1A, ANO1, ANO10, ANO2, ANPEP,
ANXA11, ANXA13, ANXA2, ANXA2P2, AOX1, AP4S1, APBB2, APEH, APLN, APLP2, APOA1, APOL1, APOL2, APPL2, ARAP3, AREL1, ARF6, ARFGAP3, ARHGAP17, ARHGAP23, ARHGAP29, ARHGAP35, ARHGAP6, ARHGEF10L, ARHGEF16,
ARHGEF2, ARHGEF6, ARID1B, ARID5B, ARL8A, ARL8B, ARNT2, ARSG, ASAP1, ASAP2, ASB7, ASIC2, ASPDH, ASS1, ASXL1, ATG4C, ATG7, ATOSA, ATP10B, ATP13A5, ATP1A2, ATP1A3, ATP2B2, ATP2B4, ATP5MJ,
ATP8B2, ATP9A, AURKB, AVP, AXIN1, AZIN1, B3GNT5, B3GNT6, B3GNT7, B4GALT3, BACH2, BAIAP2, BASP1, BBOX1, BCAP31, BCAR1, BCL2L10, BCL2L11, BCL2L14, BCL3, BCL6, BCO1, BCR, BICDL1, BIRC3,
BLOC1S2, BLOC1S3, BLVRA, BMF, BMP4, BNC1, BOC, BPI, BPIFB1, BPIFB4, BPNT2, BRD7, BRF1, BRINP1, BRINP2, BRME1, BSN, BTBD1, C1QL1, C1QTNF1, C1QTNF4, C2CD3, C8B, CABLES1, CABP1,
CACNA2D2, CACNA2D3, CADPS, CALCA, CALD1, CALHM2, CALM1, CAMK2A, CAMK2G, CAMKK2, CAPN11, CAPN2, CAPZA1, CARD10, CARS1, CAST, CASZ1, CATSPER3, CATSPERB, CBLB, CBY3, CCDC117, CCDC124, CCDC158, CCDC180,
CCDC69, CCDC81, CCDC88C, CCKAR, CCN1, CCNJL, CCNY, CCR1, CCSER2, CD109, CD163, CD200, CD226, CD28, CD300A, CD300LD, CD46, CD47, CD55, CD6, CD82, CDC14B, CDC14C, CDC34, CDC42,
CDC42BPG, CDC42SE2, CDC50B, CDCA7L, CDCA8, CDH13, CDH19, CDH22, CDH23, CDH3, CDH4, CDH6, CDHR2, CDK1, CDK18, CDK3, CDKL1, CDKN1A, CDON, CDR2, CDRT4, CDS2, CDX1, CEBPD, CEMIP2,
CENPF, CEP350, CERK, CES4A, CFAP20, CFAP54, CFAP90, CFL1, CHAMP1, CHAT, CHDH, CHGA, CHKA, CHL1, CHMP4B, CHMP4BP1, CHPT1, CHRNB1, CHRNB4, CHURC1-FNTB, CIAO2A, CIDEC, CIRBP, CISH, CLCN4,
CLDN10, CLDN14, CLDN16, CLDN2, CLDN23, CLDN25, CLDN7, CLEC16A, CLEC18A, CLEC18B, CLEC18C, CLIC5, CLMN, CLMP, CLPP, CLSTN2, CLTB, CMBL, CMIP, CMTM7, CMTM8, CNGB1, CNNM1, CNOT1, CNOT12,
CNPY1, CNST, CNTF, CNTN2, CNTNAP2, CNTROB, COCH, COG4, COL13A1, COL17A1, COL22A1, COL26A1, COL6A5, COL9A2, COMMD9, COPG1, CORO2A, CORO2B, COTL1, COX4I2, COX6A2, COX6C, CP, CPA6, CPB2,
CPD, CPEB3, CPM, CPN1, CPNE8, CPOX, CPT1A, CPXM2, CRABP1, CREB3L3, CREG2, CRHR1, CRHR2, CRK, CRYBA1, CRYBG2, CSAD, CSF2RB, CSF3R, CSNK2A1, CSNK2A3, CTCFL, CTDSP1, CTDSP2, CTDSPL,
CTH, CTNNB1, CTNND2, CTSL, CTSV, CTXND1, CXADR, CXCL12, CXXC5, CYB5A, CYCS, CYP11A1, CYP1A1, CYP1A2, CYP26B1, CYP2B6, CYP2S1, CYP2W1, CYP4B1, CYRIA, CYRIB, CYTH1, DAB2IP, DACT1, DAD1,
DAP, DAP3, DAPK1, DAPK2, DBI, DCAF1, DCAF12, DCHS1, DCTD, DDX11, DDX11L8, DDX12P, DDX55, DDX56, DELE1, DENND1B, DENND2A, DENND2B, DENND4A, DEPTOR, DGAT2, DGLUCY, DHCR7, DHRS11, DHRS3,
DIAPH1, DIO1, DIPK1A, DIS3L, DIS3L2, DKK3, DLG1, DLGAP4, DLST, DLX3, DMBX1, DMD, DMRTB1, DMXL2, DNAAF11, DNAAF19, DNAAF4, DNAH5, DNAJC18, DNAJC5, DNAJC6, DNASE1L3, DNMBP, DNMT1, DNMT3L,
DOK1, DOLPP1, DONSON, DOP1B, DPP4, DPP6, DPYSL3, DRC4, DRD2, DSCAML1, DSN1, DST, DTNBP1, DUSP5, DUSP6, DVL1, DVL1P1, DVL3, DYNC2I2, DYNLRB2, DYSF, E2F3, EAPP, ECE1, ECHDC3,
ECT2, EDC3, EDDM3A, EDDM3B, EDF1, EDN1, EDN2, EDN3, EEF2, EEIG1, EEPD1, EFEMP1, EFNA1, EFR3A, EGFL7, EHD1, EID3, EIF4EBP2, EIF4G3, ELAC1, ELF3, ELF4, ELK3, ELL, ELL2,
ELOC, EMILIN2, EMP1, ENAH, ENGASE, ENOX2, EPAS1, EPB41L1, EPB41L3, EPB41L4A, EPB41L4B, EPDR1, EPG5, EPHB1, EPPK1, EPS15L1, ERC2, ERCC4, ERLIN1, ESCO1, ESR1, ESYT2, ESYT3, ETFBKMT, ETNPPL,
ETS1, ETS2, ETV1, ETV6, EVA1B, EVA1C, EVX1, EXOC6B, EXOC7, EXPH5, EXT1, EXTL1, EYA2, EYA3, F2R, F2RL1, F2RL2, FA2H, FABP12, FABP6, FADD, FADS3, FAF2, FAM114A2, FAM124B,
FAM163A, FAM241B, FANCC, FASLG, FAT1, FBN2, FBXL7, FBXO17, FBXO27, FBXO32, FBXO44, FBXW11, FCER1G, FCHO2, FCHSD2, FCSK, FEM1B, FGF10, FGF12, FGF14, FGFR2, FGFR4, FHAD1, FHIT, FHL1,
FLI1, FLNB, FLVCR2, FLYWCH1, FMNL1, FMOD, FN3KRP, FNBP1L, FNTB, FOS, FOXC1, FOXE1, FOXE3, FRMD3, FRMD4A, FSTL1, FSTL4, FTH1, FURIN, FYN, FZD5, GAB2, GAB4, GABBR2, GABRA3,
GADL1, GALNT12, GALNT14, GALNT15, GALNT17, GALNT18, GALNT2, GARNL3, GATA4, GATA6, GATAD2A, GBP1, GBP2, GBP3, GCGR, GCK, GCNT3, GCOM1, GDNF, GEMIN8, GFAP, GFI1, GFOD1, GFRA1, GGT1,
GGT2P, GGT3P, GGTLC1, GGTLC2, GGTLC3, GHITM, GJD4, GLCE, GLI2, GLIPR2, GLOD4, GLRA2, GLTP, GLTPD2, GMCL1, GMCL2, GMPR, GNB1, GOLGA7B, GOLT1A, GPAA1, GPAT3, GPC1, GPC6, GPD2,
GPER1, GPR107, GPR26, GPR37L1, GPR39, GPR68, GPX3, GPX5, GPX7, GRAMD1B, GRAMD2B, GRAMD4, GREB1L, GRIA1, GRID1, GRIK4, GRIN2A, GRK2, GSE1, GSTA1, GSTA2, GSTA3, GSTA5, GSTO1, GTF2I,
GTF2IRD1, GTPBP4, GUCA1A, GUCA1ANB-GUCA1A, GUCA2A, GUCA2B, GUCY1A2, GUCY2D, GZMB, GZMH, GZMK, H2BC5, H6PD, HACE1, HAO2, HAS2, HBEGF, HCLS1, HCN4, HCRTR1, HDAC11, HDAC5, HDGF, HDHD3, HDLBP,
HECTD3, HELZ, HES1, HEXB, HGD, HHAT, HHIPL1, HIPK2, HIVEP1, HIVEP2, HK1, HK2, HKDC1, HLF, HM13, HMCN2, HMGA1, HNRNPA3, HNRNPU, HOXA5, HP, HPCAL1, HPD, HPDL, HPR,
HPS1, HRH1, HS3ST3A1, HS3ST5, HSD11B2, HSD17B6, HSPA12A, HSPA4, HSPA9, HSPG2, HSPH1, HTR3A, ICA1L, ICAM2, ICE1, ICOSLG, IDH1, IDH2, IER2, IFNGR1, IFNL1, IFNL2, IFNL3, IFNLR1, IFT52,
IGDCC4, IGF1, IGF2BP2, IGFBP1, IGFBP3, IGFBPL1, IGSF21, IHH, IKBKG, IL10RA, IL13RA1, IL1B, IL21R, IL22RA1, IL2RB, IL31RA, INAVA, INHBB, INKA2, INPP4B, INPP5F, INSC, INSIG1, INSYN1, INTS4,
IQGAP3, IRAK1, IRF1, IRF2BPL, ISCA2, ISG20, IST1, ITGA2, ITGA6, ITGA9, ITPK1, ITPKC, IWS1, IYD, JAK1, JARID2, JMJD1C, JRK, KALRN, KANK1, KATNIP, KAZN, KBTBD13, KCNA10, KCNAB1,
KCNAB2, KCNB1, KCND3, KCNG1, KCNIP4, KCNK13, KCNK16, KCNK5, KCNMA1, KCNN2, KCNQ2, KCNQ4, KCNT1, KCTD15, KCTD16, KDM2A, KDM4A, KIAA0232, KIF14, KIF26B, KIF3B, KIF4A, KIF4B, KIF9, KIFC1,
KIR2DL1, KIR2DL2, KIR2DL3, KIR2DL4, KIR2DL5A, KIR2DL5B, KIR2DP1, KIR2DS1, KIR2DS2, KIR2DS3, KIR2DS4, KIR2DS5, KIR3DL1, KIR3DL2, KIR3DL3, KIR3DP1, KIR3DS1, KLC1, KLC4, KLF10, KLF13, KLF4, KLHL25, KLK6, KPNA6,
KRT1, KRT19, KRT4, KSR2, KYAT1, L3MBTL1, LACTBL1, LAMA5, LAMB2, LAMB3, LAMC2, LAMP3, LAPTM4A, LAPTM4B, LAPTM5, LARGE2, LARP1, LAS1L, LASP1, LAT, LBP, LCE1B, LCE1C, LCE1E, LCP2,
LDB1, LDB2, LDHD, LDLRAP1, LECT2, LEFTY1, LEO1, LGALS3BP, LGR6, LHCGR, LHFPL2, LHFPL7, LHX3, LIFR, LIMK2, LIMS1, LINC02210-CRHR1, LINGO1, LIPC, LIPH, LITAF, LMX1B, LONRF3, LOXL4, LRFN2,
LRIG1, LRP5, LRRC1, LRRC10B, LRRC20, LRRC32, LRRC38, LRRC7, LRRFIP1, LRRN2, LRTM2, LSM3, LSM4, LTA4H, LTBP1, LTBP2, LY6H, LY75, LY75-CD302, LY9, LYPD2, LYPLA2, LYRM9, MACF1, MACROH2A1,
MAFB, MAGI1, MAL, MAN1A1, MAN2C1, MAP1LC3A, MAP1LC3B, MAP1LC3B2, MAP2K3, MAP3K1, MAP3K14, MAP3K8, MAP3K9, MAP4, MAP6D1, MAPKAPK2, MAPKAPK3, MAPKBP1, MAPRE1, MAPRE3, MARCO, MARK2, MARK3, MAST2, MATCAP2,
MB21D2, MBTPS2, MCC, MCFD2, MCHR1, MCM3, MCRIP1, MDGA1, MDH1, MEAK7, MED18, MEDAG, MEGF9, MEIOB, MFAP3, MFAP4, MFNG, MGAT2, MGAT3, MGLL, MGMT, MGST3, MICALL1, MID1, MIEF1,
MIER1, MIER3, MIIP, MITF, MIX23, MKNK2, MLIP, MLX, MLXIP, MME, MMP14, MMP16, MMP17, MNMIP1, MNT, MOCS1, MOV10, MOV10L1, MPL, MPP3, MPPED1, MR1, MRAP2, MRC2, MROH2B,
MROH5, MRPL12, MRPL14, MRPL15, MRPS22, MRPS23, MSC, MSRB1, MT1X, MT2A, MTA3, MTERF1, MTHFD1, MTHFS, MTMR14, MTMR2, MTSS1, MTSS2, MTUS2, MVB12B, MVK, MX1, MX2, MXD3, MYBPH,
MYH14, MYL10, MYLK, MYLK2, MYO10, MYO15B, MYO18A, MYO3B, MYOM3, MYOZ2, MYT1, MYZAP, N4BP2, NAA25, NABP1, NADK, NAGLU, NANS, NARS2, NCF4, NCMAP, NCOA3, NCOR2, NCS1, NDEL1,
NDRG1, NDST1, NDST2, NDUFB4, NEK10, NEMP2, NENF, NEO1, NEUROG2, NFASC, NFE2L3, NFIB, NFKBIA, NGRN, NHSL3, NIBAN2, NIPSNAP3A, NIPSNAP3B, NIT1, NKAIN3, NKX2-5, NKX2-6, NLRP3, NMB, NMBR,
NMNAT2, NMT2, NNMT, NOG, NOS1, NOTO, NPAS2, NPFFR1, NPLOC4, NPR3, NPTX2, NPY4R, NPY4R2, NR1I2, NR1I3, NR3C1, NRAP, NRDC, NRG2, NRGN, NRIP1, NRN1L, NRP2, NRXN3, NSMCE2,
NT5DC2, NT5DC3, NTM, NTN1, NTRK3, NUAK2, NUMB, NUP210, NUTF2, NXPH2, NXPH3, NYAP2, OAS1, OAT, ODF1, OLFM2, OLIG2, ONECUT1, OPA1, OPRL1, OR2F1, OR2F2, OR5C1, OSBPL9, OSGIN1,
OST4, OTOF, OTOS, OTUD3, OXA1L, OXGR1, P2RX7, P2RY2, P4HA1, P4HA2, PABPC1, PABPC3, PACS1, PACSIN1, PACSIN2, PADI1, PADI2, PADI3, PADI4, PADI6, PAPPA2, PAPSS2, PARD3B, PARN, PARP14,
PARP16, PAX2, PBX1, PCDH7, PCK1, PCSK6, PCSK9, PCTP, PDE11A, PDE1A, PDE1C, PDE4C, PDE8A, PDE9A, PDK2, PDK3, PDLIM4, PDP2, PDXK, PDYN, PDZK1, PDZK1IP1, PDZK1P1, PEMT, PERP,
PET117, PEX10, PFDN4, PGAM1, PGAM2, PGAM4, PGAP1, PGPEP1, PHACTR2, PHACTR3, PHETA1, PHF21A, PHLDB1, PHLDB2, PHYHIP, PHYKPL, PIGU, PIK3AP1, PIK3CB, PIK3R1, PIK3R5, PIM1, PIP4P2, PIP5KL1, PITPNM1,
PITPNM2, PITX2, PKDCC, PKHD1, PKN2, PLA2G5, PLAAT3, PLAT, PLCE1, PLCG2, PLCL2, PLD5, PLEKHA8, PLEKHA8P1, PLEKHD1, PLEKHH1, PLEKHM3, PLEKHO1, PLIN1, PLIN4, PLOD2, PLPP1, PLPP3, PLPP4, PLXNA1,
PLXNA2, PLXNA4, PLXNB1, PMEPA1, PML, PNKD, PNPLA1, PNPLA2, PNPLA7, PNRC1, PODN, PODXL, POLD1, POLD4, POLH, POLI, POLR2M, POLR3A, POLR3B, POLR3GL, POU2AF1, POU3F1, PPARGC1B, PPCDC, PPFIA1,
PPIA, PPIF, PPL, PPP1R12A, PPP1R15A, PPP1R27, PPP1R9B, PPP2CA, PPP2R5C, PPP4C, PRAG1, PRAP1, PRDM1, PRDM2, PRDX6, PRELID1, PREP, PREX1, PRKAB1, PRKACA, PRKAG2, PRKCD, PRKCE, PRLH, PRMT7,
PRND, PROB1, PROC, PROX2, PRP4K, PRPF40B, PRPH2, PRR5, PRRC2C, PRTG, PSCA, PSMA7, PSMC2, PSMC3IP, PTBP1, PTDSS1, PTGER4, PTGFR, PTGIS, PTK2, PTMA, PTP4A1, PTP4A3, PTPN21, PTPN23,
PTPN9, PTPRE, PTPRF, PTPRK, PTPRM, PTPRN2, PTRH2, PVALB, PXN, RAB11FIP2, RAB11FIP4, RAB17, RAB24, RAB25, RAB30, RAB3B, RAB4A, RABGAP1L, RAD23B, RAD50, RAD51B, RAET1E, RAET1G, RAET1L, RAI1,
RAI14, RALYL, RAMP1, RAMP3, RANBP3L, RAPGEF1, RAPGEF6, RARS1, RASAL1, RASEF, RASGRF1, RASGRP2, RASSF2, RASSF6, RBBP7, RBFOX1, RBFOX2, RBM14, RBM14-RBM4, RBM20, RBM33, RBM38, RBPMS2, RC3H1, RCN1,
RCOR1, RCOR3, RCSD1, RECQL5, REEP1, RETREG1, RFFL, RFX2, RFX7, RGMA, RGS3, RGS8, RGS9, RHBDF2, RHBG, RHCG, RHOBTB3, RHOF, RHOU, RHPN2, RHPN2P1, RICTOR, RIMS2, RIMS3, RIN1,
RIN2, RIN3, RIPOR1, RIPOR2, RIPOR3, RIPPLY2, RNASE2, RNASE3, RND3, RNF144B, RNF157, RNF169, RNF182, RNF7, RNLS, RORA, RPH3A, RPL15, RPL38, RPL5, RPRM, RPS29, RPS6KA1, RPS6KA3, RRAS2,
RSPH1, RTN1, RTN4IP1, RTN4RL2, RUBCN, RUNX1, RUNX2, RXRA, S1PR3, SACK1C, SACK1F, SACK1G, SAMD12, SAMD14, SAMD4A, SARDH, SC5D, SCAF4, SCAMP2, SCAP, SCARB1, SCG3, SCML4, SCP2, SCRN1,
SDC4, SDHB, SDK1, SDK2, SDR42E1, SEC13, SEC14L1, SELENON, SEMA3F, SEMA4F, SEMA4G, SEMA5B, SEMA7A, SEPTIN4, SERBP1, SERINC2, SERINC5, SERPINA1, SERPINA6, SERPINE1, SERPINH1, SESTD1, SETD3, SFRP4, SGIP1,
SGK1, SGK2, SGMS1, SGPL1, SGSH, SH2D4B, SH3BP4, SH3GL1, SH3GL3, SH3GLB1, SH3KBP1, SH3TC2, SHANK2, SHB, SHISA4, SHISAL2A, SHISAL2B, SHPK, SHQ1, SIAH2, SIK1, SIK3, SIKE1, SIPA1L3, SIVA1,
SLA, SLC12A2, SLC15A4, SLC16A10, SLC16A5, SLC1A2, SLC20A1, SLC22A1, SLC22A23, SLC22A7, SLC24A1, SLC25A10, SLC25A19, SLC25A42, SLC25A46, SLC26A5, SLC26A9, SLC27A3, SLC28A1, SLC28A3, SLC2A9, SLC34A2, SLC35B4, SLC35D2, SLC35D4,
SLC35F3, SLC35H1, SLC38A10, SLC38A3, SLC3A2, SLC41A2, SLC43A1, SLC43A3, SLC44A4, SLC46A1, SLC47A1, SLC47A2, SLC49A3, SLC4A8, SLC60A1, SLC6A2, SLC6A7, SLC6A9, SLC7A7, SLC9A1, SLC9A8, SLCO3A1, SLF2, SMAD3, SMAP2,
SMCO4, SMG6, SMIM29, SMNDC1, SMURF1, SNCAIP, SNCG, SNRK, SNRPF, SNTB1, SNTB2, SNX16, SNX29, SNX29P2, SNX33, SNX9, SORBS1, SOSTDC1, SOWAHC, SOX6, SP100, SPACA9, SPAG17, SPARC, SPATA2,
SPG7, SPINT1, SPINT2, SPIRE2, SPOCK1, SPON1, SPOUT1, SPRED2, SPRY1, SRCIN1, SRL, SRP72, SRPRB, SRRM1, SSBP3, SSH1, SST, SSUH2, ST3GAL6, ST8SIA2, STARD3, STAT6, STAU1, STAU2, STK24,
STK3, STK35, STMN1, STMND1, STOML1, STON1, STON1-GTF2A1L, STPG4, STRA6, SUB1, SUCO, SUFU, SULF2, SULT1A1, SULT1A2, SULT1A3, SULT1A4, SULT4A1, SUSD1, SUSD6, SYBU, SYF2, SYN3, SYNC, SYNDIG1L,
SYNPO, SYS1, SYT15, SYT15B, SYT3, SYT6, SYTL3, TAC4, TACC2, TAF1C, TAGAP, TAGLN2, TANC1, TARS1, TATDN2, TBC1D15, TBC1D16, TBC1D21, TBC1D30, TBC1D32, TBC1D8, TBL1XR1, TBX1, TBX5, TCEA3,
TCEAL1, TCF7, TCOF1, TEAD4, TENM3, TENM4, TERF2IP, TEX13C, TFCP2L1, TG, TGFB3, TGFBI, TGFBR3, TGIF2, TGM2, THNSL2, THRAP3, THSD4, THSD7A, TIAM1, TICRR, TIFAB, TIGD3, TIMP4, TLCD2,
TLCD4, TLE3, TLE4, TLNRD1, TM6SF1, TM7SF2, TMC3, TMC7, TMCC1, TMCC2, TMCO4, TMED10, TMEM108, TMEM127, TMEM132A, TMEM132B, TMEM132E, TMEM17, TMEM171, TMEM176B, TMEM200B, TMEM238L, TMEM242, TMEM250, TMEM259,
TMEM273, TMEM38B, TMEM45B, TMEM50A, TMEM61, TMEM63B, TMEM64, TMEM72, TMEM89, TMEM98, TMIGD1, TMPRSS5, TNC, TNFAIP2, TNFRSF13B, TNFRSF1B, TNFSF10, TNFSF18, TNFSF8, TNIP1, TNR, TNRC6B, TNS1, TNS3, TOE1,
TOM1L2, TOP1MT, TOX2, TP53I11, TP53INP1, TP63, TPD52L1, TPM1, TPM3, TPO, TPST2, TRABD2B, TRAK1, TREH, TRERF1, TRIB1, TRIM2, TRIM25, TRIM26, TRIM29, TRIM33, TRIM35, TRIM47, TRIM63, TRIM71,
TRIO, TRIP10, TRIP13, TRMU, TRPM6, TRPM7, TRPV4, TSC22D3, TSKU, TSPAN11, TSPAN18, TSPAN9, TTC8, TTL, TTYH3, TULP1, TULP4, TUT7, TXNDC5, TXNDC8, UBA5, UBASH3B, UBE2D2, UBE2O, UBE3C,
UBIAD1, UBR4, UBTD1, UCKL1, UIMC1, ULK4, UMPS, UPF1, UPK3A, UQCRFS1, UQCRFS1P1, UQCRH, UQCRHL, URAD, URB2, USP2, USP3, USP38, USP6NL, UST, UTY, VAMP3, VAMP5, VAPB, VASH2,
VASN, VCL, VDAC1, VEGFA, VGLL4, VIL1, VIPR1, VOPP1, VPS37B, VPS53, VWA7, VWCE, VWF, WDR1, WDR13, WDR20, WDR59, WDR72, WDR73, WFDC2, WHAMM, WIF1, WNT10A, WNT7A, WNT8B,
WSB2, WWP2, XCR1, XKR4, XKR7, XPNPEP2, XPO1, XPO6, XTBD1, XYLT1, YPEL1, YTHDF1, YWHAB, YY1, ZBTB16, ZBTB20, ZBTB42, ZBTB48, ZC3H12C, ZC3H12D, ZC3H18, ZC3H3, ZC3H7A, ZCCHC8, ZDHHC16,
ZFAND2A, ZFAND3, ZFP36, ZFP36L1, ZFP90, ZFTA, ZFYVE28, ZHX2, ZMAT3, ZMAT4, ZNF219, ZNF276, ZNF280B, ZNF365, ZNF366, ZNF423, ZNF608, ZNF696, ZNF697, ZNF706, ZNF831, ZPLD1, ZPR1, ZRANB1, ZSCAN26,
ZSWIM4, ZSWIM6

Set: PMC6499311-supp Gr.243345.118 Supplemental Table S8.xlsx-S8B Het1A-HNF4A 2D 5X open-Nearest Ensembl HNF4A
Study: PMC6499311
